# PMC3102668-pone.0019774.s020.xls-LR10 Vs LR9-down Regulation-Human Gene

Organism: Homo sapiens
Source: Enrichr library Rummagene signatures
Set type: gene sets mined from supplementary tables of open-access papers
Resource: https://rummagene.com/

Labelled down (32):
- ACOT1 (acyl-CoA thioesterase 1)
- ACOT2 (acyl-CoA thioesterase 2)
- AKT1S1 (AKT1 substrate 1)
- ARIH2 (ariadne RBR E3 ubiquitin protein ligase 2)
- ARL6IP5 (ARF like GTPase 6 interacting protein 5)
- ASNS (asparagine synthetase (glutamine-hydrolyzing))
- CAPZA2 (capping actin protein of muscle Z-line subunit alpha 2)
- DNAJB5 (DnaJ heat shock protein family (Hsp40) member B5)
- FH (fumarate hydratase)
- FLNC (filamin C)
- GRSF1 (G-rich RNA sequence binding factor 1)
- HDLBP (high density lipoprotein binding protein)
- HSPA1A (heat shock protein family A (Hsp70) member 1A)
- MAPK3 (mitogen-activated protein kinase 3)
- MED28 (mediator complex subunit 28)
- MYOM1 (myomesin 1)
- NDUFAB1 (NADH:ubiquinone oxidoreductase subunit AB1)
- NDUFS4 (NADH:ubiquinone oxidoreductase subunit S4)
- NFKBIB (NFKB inhibitor beta)
- PABPC4 (poly(A) binding protein cytoplasmic 4)
- PAIP1 (poly(A) binding protein interacting protein 1)
- PDCD5 (programmed cell death 5)
- PDHB (pyruvate dehydrogenase E1 subunit beta)
- PDLIM7 (PDZ and LIM domain 7)
- PIGC (phosphatidylinositol glycan anchor biosynthesis class C)
- PNPO (pyridoxamine 5'-phosphate oxidase)
- PREB (prolactin regulatory element binding)
- SLC37A4 (solute carrier family 37 member 4)
- STRADB (STE20 related adaptor beta)
- UQCRFS1 (ubiquinol-cytochrome c reductase, Rieske iron-sulfur polypeptide 1)
- UQCRFS1P1 (ubiquinol-cytochrome c reductase, Rieske iron-sulfur polypeptide 1 pseudogene 1)
- VKORC1 (vitamin K epoxide reductase complex subunit 1)

Study: PMC3102668
